Sertoli cell differentiation
Rattus norvegicus, Gene Ontology annotations

The process in which a relatively unspecialized cell acquires specialized structural and/or functional features of a Sertoli cell. A Sertoli cell is a supporting cell projecting inward from the basement membrane of seminiferous tubules.

Identifier: GO:0060008
Parent terms: is a developmental process involved in reproduction; is a epithelial cell differentiation; part of male gonad development
Child terms with annotated genes: Sertoli cell development (29); Sertoli cell fate commitment (1)
Aspect: biological process
Evidence codes: IDA direct assay; IEP expression pattern; ISO sequence orthology; ISS sequence or structural similarity

Genes annotated directly (4):
- Ctsl (cathepsin L): involved in, IEP PMID:15647457
- Dmrt1 (doublesex and mab-3 related transcription factor 1): acts upstream of or within, ISO | involved in, ISO
- Sox9 (SRY-box transcription factor 9): acts upstream of or within, ISO | involved in, ISS
- Tcf21 (transcription factor 21): involved in, IDA PMID:21637323

Genes annotated directly: acts upstream of or within, ISO (4):
Gata4, Inhba, Safb2, Nr0b1

Further genes annotated to more specific terms (28):
- Adrm1 (ADRM1 26S proteasome ubiquitin receptor)
- Akap9 (A-kinase anchoring protein 9)
- Arid4a (AT-rich interaction domain 4A)
- Arid4b (AT-rich interaction domain 4B)
- Atrx (ATRX, chromatin remodeler)
- Axdnd1 (axonemal dynein light chain domain containing 1)
- Cst3 (cystatin C)
- Esr1 (estrogen receptor 1)
- Esr2 (estrogen receptor 2)
- Fer (FER tyrosine kinase)
- Flna (filamin A)
- Fndc3a (fibronectin type III domain containing 3a)
- Fshr (follicle stimulating hormone receptor)
- Gata1 (GATA binding protein 1)
- Hsd17b4 (hydroxysteroid (17-beta) dehydrogenase 4)
- Icam1 (intercellular adhesion molecule 1)
- Itgb1 (integrin subunit beta 1)
- Map7 (microtubule-associated protein 7)
- Nr5a2 (nuclear receptor subfamily 5, group A, member 2)
- Ntrk1 (neurotrophic receptor tyrosine kinase 1)
- Nup210l (nucleoporin 210-like)
- Rab13 (RAB13, member RAS oncogene family)
- Rara (retinoic acid receptor, alpha)
- Sdc1 (syndecan 1)
- Sgms1 (sphingomyelin synthase 1)
- Sox3 (SRY-box transcription factor 3)
- Sox8 (SRY-box transcription factor 8)
- Wt1 (WT1 transcription factor)
